# cysteine-type peptidase activity

Organism: Arabidopsis thaliana
Source: Gene Ontology annotations
Aspect: molecular function
Evidence codes: IDA direct assay; IEA electronic annotation; IMP mutant phenotype; ISS sequence or structural similarity

Catalysis of the hydrolysis of peptide bonds in a polypeptide chain by a mechanism in which the sulfhydryl group of a cysteine residue at the active center acts as a nucleophile.

Genes annotated directly (7):
- MC4 (metacaspase 4): enables, IDA PMID:15326173
- MC9 (metacaspase 9): enables, IDA PMID:15326173; IDA PMID:17110382
- XCP1 (xylem cysteine peptidase 1): enables, IMP PMID:37542077; IEA
- DEK1 (calpain-type cysteine protease family): enables, IMP PMID:18952779
- RD21B (Granulin repeat cysteine protease family protein): enables, IDA PMID:26160583; IEA
- RD21A (Granulin repeat cysteine protease family protein): enables, IMP PMID:22238602; IDA PMID:22396764; IDA PMID:26160583; IEA
- ALP (aleurain-like protease): enables, IEA; ISS PMID:8518555

Genes annotated directly: enables, IEA (50):
- AT1G02300 (Cysteine proteinases superfamily protein)
- AT1G02305 (Cysteine proteinases superfamily protein)
- AT1G03720 (Cysteine proteinases superfamily protein)
- AT1G06260 (Cysteine proteinases superfamily protein)
- AT1G09730 (Cysteine proteinases superfamily protein)
- AT1G29080 (Papain family cysteine protease)
- AT1G29090 (Cysteine proteinases superfamily protein)
- AT1G29110 (Cysteine proteinases superfamily protein)
- AT1G37020 (Cysteine proteinases superfamily protein)
- AT2G07200 (Cysteine proteinases superfamily protein)
- AT2G07240 (cysteine-type peptidase)
- AT2G21430 (Papain family cysteine protease)
- AT2G27420 (Cysteine proteinases superfamily protein)
- AT2G34080 (Cysteine proteinases superfamily protein)
- AT2G44140 (Peptidase family C54 protein)
- AT3G19390 (Granulin repeat cysteine protease family protein)
- AT3G19400 (Cysteine proteinases superfamily protein)
- AT3G43960 (Cysteine proteinases superfamily protein)
- AT3G45310 (Cysteine proteinases superfamily protein)
- AT3G48480 (Cysteine proteinases superfamily protein)
- AT3G49340 (Cysteine proteinases superfamily protein)
- AT3G54940 (Papain family cysteine protease)
- AT3G59950 (Peptidase family C54 protein)
- AT4G01610 (Cysteine proteinases superfamily protein)
- AT4G08430 (Ulp1 protease family protein)
- AT4G11310 (Papain family cysteine protease)
- AT4G11320 (Papain family cysteine protease)
- AT4G16190 (Papain family cysteine protease)
- AT4G23520 (Cysteine proteinases superfamily protein)
- AT4G33620 (Cysteine proteinases superfamily protein)
- AT5G05050 (Cysteine proteinases superfamily protein)
- AT5G17080 (Cysteine proteinases superfamily protein)
- AT5G17140 (Cysteine proteinases superfamily protein)
- AT5G24680 (Peptidase C78, ubiquitin fold modifier-specific peptidase 1/ 2)
- AT5G28235 (Ulp1 protease family protein)
- AT5G45570 (Ulp1 protease family protein)
- AT5G60190 (Cysteine proteinases superfamily protein)
- CEP1 (Cysteine proteinases superfamily protein)
- CEP2 (Cysteine proteinases superfamily protein)
- CEP3 (Cysteine proteinases superfamily protein)
- CP1
- ESD4 (Cysteine proteinases superfamily protein)
- OTS2 (Cysteine proteinases superfamily protein)
- RD19 (Papain family cysteine protease)
- SAG12 (senescence-associated gene 12)
- ULP1A (UB-like protease 1A)
- ULP1B (UB-like protease 1B)
- ULP1D (UB-like protease 1D)
- XBCP3 (xylem bark cysteine peptidase 3)
- XCP2 (xylem cysteine peptidase 2)

Further genes annotated to more specific terms (89):
- ALPHA-VPE (alpha-vacuolar processing enzyme)
- AT1G08750 (Peptidase C13 family)
- AT1G23440 (Peptidase C15, pyroglutamyl peptidase I-like protein)
- AT1G28120 (ubiquitin thioesterase otubain-like protein)
- AT1G43690 (ubiquitin interaction motif-containing protein)
- AT1G50670 (OTU-like cysteine protease family protein)
- AT1G52430 (Ubiquitin carboxyl-terminal hydrolase-related protein)
- AT1G52450 (Ubiquitin carboxyl-terminal hydrolase-related protein)
- AT1G56700 (Peptidase C15, pyroglutamyl peptidase I-like protein)
- AT1G65110 (Ubiquitin carboxyl-terminal hydrolase-related protein)
- AT1G65120 (Ubiquitin carboxyl-terminal hydrolase-related protein)
- AT1G65130 (Ubiquitin carboxyl-terminal hydrolase-related protein)
- AT1G65140 (Ubiquitin carboxyl-terminal hydrolase family protein)
- AT1G65165 (inactive ubiquitin carboxyl-terminal hydrolase-like protein)
- AT1G65170 (Ubiquitin carboxyl-terminal hydrolase family protein)
- AT1G65200 (Ubiquitin carboxyl-terminal hydrolase-related protein)
- AT2G27630 (Ubiquitin carboxyl-terminal hydrolase-related protein)
- AT2G27650 (Ubiquitin carboxyl-terminal hydrolase-related protein)
- AT2G38025 (Cysteine proteinases superfamily protein)
- AT2G39320 (Cysteine proteinases superfamily protein)
- AT3G02070 (Cysteine proteinases superfamily protein)
- AT3G22260 (Cysteine proteinases superfamily protein)
- AT3G47890 (Ubiquitin carboxyl-terminal hydrolase-related protein)
- AT3G47910 (Ubiquitin carboxyl-terminal hydrolase-related protein)
- AT3G48380 (Peptidase C78, ubiquitin fold modifier-specific peptidase 1/ 2)
- AT3G54130 (Josephin family protein)
- AT3G57810 (Cysteine proteinases superfamily protein)
- AT3G62940 (Cysteine proteinases superfamily protein)
- AT4G11860 (FAM63A-like protein (DUF544))
- AT4G22285 (Ubiquitin C-terminal hydrolases superfamily protein)
- AT4G22350 (Ubiquitin C-terminal hydrolases superfamily protein)
- AT4G22410 (U4/U6.U5 tri-snRNP-associated-like protein)
- AT4G22960 (FAM63A-like protein (DUF544))
- AT5G03330 (Cysteine proteinases superfamily protein)
- AT5G04250 (Cysteine proteinases superfamily protein)
- AT5G28550 (separase)
- AT5G51530 (Ubiquitin carboxyl-terminal hydrolase-related protein)
- AT5G61940 (Ubiquitin carboxyl-terminal hydrolase-related protein)
- AT5G61950 (Ubiquitin carboxyl-terminal hydrolase-related protein)
- AT5G67170 (SEC-C motif-containing protein / OTU-like cysteine protease family protein)
- BETA-VPE (beta vacuolar processing enzyme)
- BRCC36A (Mov34/MPN/PAD-1 family protein)
- BRCC36B (Mov34/MPN/PAD-1 family protein)
- DELTA-VPE (delta vacuolar processing enzyme)
- ESP
- GAMMA-VPE (gamma vacuolar processing enzyme)
- GGH1 (gamma-glutamyl hydrolase 1)
- GGH2 (gamma-glutamyl hydrolase 2)
- GGH3 (gamma-glutamyl hydrolase 3)
- GGP1 (Class I glutamine amidotransferase-like superfamily protein)
- JOSL (JOSEPHIN-like protein)
- MC1 (metacaspase 1)
- MC2 (metacaspase 2)
- MC3 (metacaspase 3)
- MC5 (metacaspase 5)
- MC6 (metacaspase 6)
- MC7 (metacaspase 7)
- MC8 (metacaspase 8)
- OTLD1 (OTU-like cysteine protease family protein)
- UBP1 (ubiquitin-specific protease 1)
- UBP10 (ubiquitin-specific protease 10)
- UBP11 (ubiquitin-specific protease 11)
- UBP12 (ubiquitin-specific protease 12)
- UBP13 (ubiquitin-specific protease 13)
- UBP14 (ubiquitin-specific protease 14)
- UBP15 (ubiquitin-specific protease 15)
- UBP16 (ubiquitin-specific protease 16)
- UBP17 (ubiquitin-specific protease 17)
- UBP18 (ubiquitin-specific protease 18)
- UBP19 (ubiquitin-specific protease 19)
- UBP2 (ubiquitin-specific protease 2)
- UBP20 (ubiquitin-specific protease 20)
- UBP21 (ubiquitin-specific protease 21)
- UBP22 (ubiquitin-specific protease 22)
- UBP23 (ubiquitin-specific protease 23)
- UBP24 (ubiquitin-specific protease 24)
- UBP25 (ubiquitin-specific protease 25)
- UBP26 (ubiquitin-specific protease 26)
- UBP27 (ubiquitin-specific protease 27)
- UBP3 (ubiquitin-specific protease 3)
- UBP4 (ubiquitin-specific protease 4)
- UBP5 (ubiquitin-specific protease 5)
- UBP6 (ubiquitin-specific protease 6)
- UBP7 (ubiquitin carboxyl-terminal hydrolase)
- UBP8 (ubiquitin-specific protease 8)
- UBP9 (ubiquitin-specific protease 9)
- UCH1 (Peptidase C12, ubiquitin carboxyl-terminal hydrolase 1)
- UCH2 (Peptidase C12, ubiquitin carboxyl-terminal hydrolase 1)
- UCH3 (ubiquitin C-terminal hydrolase 3)

Identifier: GO:0008234
Parent terms: is a peptidase activity
Child terms with annotated genes: cysteine-type endopeptidase activity (61); cysteine-type deubiquitinase activity (68); pyroglutamyl-peptidase activity (2); deSUMOylase activity (8); gamma-glutamyl-peptidase activity (4); cysteine-type exopeptidase activity (1); deUFMylase activity (1)
